Set: abnormal tibialis anterior morphology
Species: Mus musculus (genes given as human orthologs)
Database: Harmonizome dataset MPO Gene-Phenotype Associations
Description: any structural anomaly of the muscle of the shin that is responsible for dorsiflexion and inversion of the foot (Mammalian Phenotype Ontology, MP_0003083)
Link: http://www.informatics.jax.org/searches/Phat.cgi?id=MP:0003083
Set type: phenotype
Association: gene-phenotype associations from phenotyping studies of knockout mice
Measurement: association by various assays depending on phenotype

Genes (15):
CAPN3 FKRP FLNC GARS1 H6PD IGFBP3 LMNA MMP9 MTM1 RND3 RPS6KB1 SELENON SGCB SGCG TTN
